Organism: Drosophila melanogaster
Source: FlyBase phenotype annotations (phenotypic class, or the anatomical structure affected)

Genes whose perturbation gives this phenotype (5):
- lola (longitudinals lacking): lola<5D2> PMID:8050351; lola<2B13> PMID:8050351
- rho (rhomboid): rho<PΔ38> PMID:8068547
- S (Star): S<1> PMID:8068547
- sim (single-minded): sim<5> PMID:8068547
- sli (slit): sli<2> PMID:8068547

Phenotype: VUM5 interneuron
Second most anterior (middle) of the three ventral unpaired median interneurons in each neuromere of the embryonic/larval ventral nerve cord midline (Wheeler et al., 2008). It develops from the mid (MP5) VUM precursor (Wheeler et al., 2008).
Identifier: FBbt:00001597
Synonyms: iVUM5; VUM interneuron 2; VUM5 neuron
Parent terms: is a larval VUM interneuron
